# TG(20:0/18:3(6Z,9Z,12Z)/18:4(6Z,9Z,12Z,15Z))

Organism: Homo sapiens
Source: Harmonizome dataset HMDB Metabolites of Enzymes
Set type: metabolite
Association: protein-metabolite associations by manual literature curation
Measurement: association by literature curation

Genes (34):
APOA1, APOA4, APOA5, APOB, APOC3, APOE, CD36, CEL, CES1, CETP, CPT1A, CPT1B, CPT2, DGAT1, DGAT2, LIPA, LIPC, LIPE, LIPF, LIPG, LPL, MGLL, MOGAT1, MOGAT2, MOGAT3,
MTTP, P4HB, PLB1, PNLIP, PNLIPRP1, PNLIPRP2, PNPLA3, PNPLA4, SLC27A1

Link: http://www.hmdb.ca/metabolites/HMDB45913
